Pathway: Meclizine H1-Antihistamine Action
Species: Homo sapiens
Database: PathWhiz, Enrichment Map gene sets
Identifier: PW059891

Genes (8):
- GNAQ (G protein subunit alpha q)
- GNB1 (G protein subunit beta 1)
- GNG2 (G protein subunit gamma 2)
- HRH1 (histamine receptor H1)
- ITPR1 (inositol 1,4,5-trisphosphate receptor type 1)
- NFKB1 (nuclear factor kappa B subunit 1)
- PLCB1 (phospholipase C beta 1)
- PRKCB (protein kinase C beta)
